# COPI vesicle coat (GO:0030126)

Organism: Danio rerio
Source: FishEnrichr library GO Cellular Component 2018
Set type: genes annotated to a Gene Ontology cellular component

Genes (14):
arcn1a, arcn1b, arfgap2, arfgap3, copa, copb1, copb2, cope, copg2, copz1, copz2, dipk2aa, dipk2ab, tmed3
